Organism: Homo sapiens
Source: ChEA3 tissue library, cervix
Content: genes co-expressed with the factor in samples of this tissue

Co-expressed genes (300):
JUN NFKBIZ BTG2 NOTCH1 ZFP36 CBX7 NFATC1 PLEKHO2 ARID5A ATF3 JMJD7-PLA2G4B AKNA CD93 IGLV1-51 FOSB CD3E IL10RA PTX3 DGLUCY C4B_2 RP1-217P22.2 TMC8 RASAL3 BPIFA3 XAF1
TSC22D3 JAK3 STK40 CAPS ADAMTS4 IGKV2-24 IRF7 SELE IGHV1-69-2 TBC1D10C RP11-231N9.1 IGLV3-19 IGHV3-21 IGLV4-3 IGLV2-23 MIDEAS WDR91 IGHV3-74 IGKV1-39 ERN1 IKZF1 KDM6B IGLV3-21 P2RX4 IGLV8-61
KLF6 IGHV3-48 CORO1A KRT17P1 IGHJ2 IGHV3-63 EPPK1 FRMD8 IGHV3OR16-8 C11orf21 IGHV3-23 IGLJ3 RP11-94P14.1 IGHG2 IGHA2 FCRLA IGHV4-28 IGHV4-39 PLEKHM1 TYMP CRISPLD2 SH3BP2 CGAS SLC2A5 TRAJ38
IGHV1-67 AHDC1 IGHV3-72 IGHV3-6 TNS1 POU2F2 RP11-254B13.4 IGHV3-43 IGLV2-8 IGHV3-62 STAP1 GPR174 PPP1R16B IGHV3-7 TRBJ1-5 PELI1 DNAH10OS IGLV1-40 TAMALIN IGHV3-71 IGHV6-1 DOCK2 DUSP1 IGHV4-34 IL2RB
IRF8 LGALS7 ARHGAP9 IGHV1-14 HLA-B SYTL1 RFTN1 CH17-224D4.1 BSND EGR2 GIMAP3P IGHV3-49 IGLC2 RP11-294C11.2 PTP4A3 IGKV3-20 IGHV3OR16-9 TRAJ29 IGHV4-59 SH2B3 CH17-60O17.7 DIPK2B IGKV2-29 BBS5 IGKV2-28
IGKV1-8 IGHV3-73 COL18A1 JUND CIITA MZB1 SLC38A9 POU2AF1 TRBJ1-6 ENPP7P12 LCN6 IGLV2-14 CEBPB CSPG4P12 RP11-120K18.3 PAX7 TRBV15 IGLV6-57 ARHGAP45 STAB1 IGHG1 HBA2 CD74 WDFY4 PECAM1
IGHV4-55 DTX1 CD6 CHRD XAGE1A IGHV3-60 IGKV3D-11 SH3TC1 TNRC18 IGLV1-44 NOD2 IGLV1-47 FKRP IGHV3-33 CSF3 NPIPB4 RP11-293F5.8 IGLL5 RP11-364B6.2 CISH HMGN1P36 BDH1 IGHV2-5 CH17-224D4.2 C1QA
FCGBP AC107983.4 CNN1 RP11-91J3.1 ZAP70 RPL7AP73 AC092155.1 TRAJ13 IGHJ2P LPAR6 FLCN STK10 IGHJ3P CD5 PPEF2 CMKLR1 RP11-428I12.1 TRBV20-1 AC233755.2 TNFRSF1B HLA-E GPN2 CTD-2275D10.2 IGLC1 TRBV5-1
SLC37A2 SELP CX3CL1 TRAJ6 LLNLF-176F2.1 IGHV3-15 IGKV6D-21 SLC25A6P3 TLR8 DUSP2 TNF IGLV7-43 TRAJ46 RGPD5 RP11-477G18.1 C5AR1 IGHV4-4 TRPV4 MYO9B KLHL21 HSPG2 APOL1 RPS23P7 TRBV6-6 AC069213.4
IGHV1-58 FOS IGLV3-10 MAP3K6 TRAJ5 OMG ATP5MC2P3 IGHV3-11 ADAM8 IGLV5-45 HAPLN3 TRAJ50 SIRAL2 GIMAP5 NAGK RUBCN IGLV1-36 IGHV3-30 MAFB CELSR1 APOL6 PLLP ATP2A3 TNFRSF18 TVP23A
GAS7 RPS23P2 BIN3 RP11-368J22.2 SAT1 TRAV26-2 IGHV3-13 GPR15 SON HLA-DQA1 IGHV1OR15-9 KRT17P2 AC233755.1 STX11 IGFBP5 FN3K MMP13 PABPC3 GFRA2 LILRB1 NLRC5 CLECL1 CERS3 IGHM UTY
C2CD4B LAMP3 TRAJ36 AF165138.7 ELL CCDC69 RP11-958N24.1 TOM1 RP11-218F4.2 MSC TRBV2 IGLV4-69 KCNK6 IER5 LDLRAD1 TP73 ITK ESAM MX2 RASSF2 RP3-393E18.1 RP11-1094M14.8 PIGR APOBEC3G MDH1B

Transcription factor: KLF2 (KLF transcription factor 2)
